Set: PMC7364656 F7
Species: Homo sapiens
Database: Enrichr library PFOCR Pathways 2023
Study: PMC7364656
Set type: genes read from a pathway figure of a published paper
Resource: https://pfocr.wikipathways.org/

Genes (18):
- MRE11 (MRE11 double strand break repair nuclease)
- BACH1 (BTB domain and CNC homolog 1)
- RAD50 (RAD50 double strand break repair protein)
- ATR (ATR checkpoint kinase)
- PLK1 (polo like kinase 1)
- MSH6 (mutS homolog 6)
- STAT1 (signal transducer and activator of transcription 1)
- ATF1 (activating transcription factor 1)
- CLP1 (cleavage factor polyribonucleotide kinase subunit 1)
- ENG (endoglin)
- RAD51 (RAD51 recombinase)
- MLH1 (mutL homolog 1)
- ATRIP (ATR interacting protein)
- BRCA2 (BRCA2 DNA repair associated)
- BARD1 (BRCA1 associated RING domain 1)
- ATF1-PS
- ATM (ATM serine/threonine kinase)
- BRCA1 (BRCA1 DNA repair associated)
